small intestine neoplasm
Homo sapiens, Harmonizome dataset DISEASES Text-mining Gene-Disease Association Evidence Scores

Set type: disease
Association: gene-disease associations from automated text-mining of biomedical literature
Measurement: association by text-mining

Genes (38):
- CALD1 (caldesmon 1)
- SST (somatostatin)
- ENO2 (enolase 2)
- IGHV1-2 (immunoglobulin heavy variable 1-2)
- GAN (gigaxonin)
- CD5 (CD5 molecule)
- MUTYH (mutY DNA glycosylase)
- MUC6 (mucin 6, oligomeric mucus/gel-forming (gene/pseudogene))
- SYP (synaptophysin)
- TPH1 (tryptophan hydroxylase 1)
- TIA1 (TIA1 cytotoxic granule associated RNA binding protein)
- CLDN1 (claudin 1)
- CLDN7 (claudin 7)
- KIT (KIT proto-oncogene, receptor tyrosine kinase)
- GAST (gastrin)
- CD34 (CD34 molecule)
- NTS (neurotensin)
- MUC2 (mucin 2, oligomeric mucus/gel-forming)
- CHGA (chromogranin A)
- MAPK3 (mitogen-activated protein kinase 3)
- GZMB (granzyme B)
- PDGFRA (platelet derived growth factor receptor alpha)
- CD79A (CD79a molecule)
- MUC5B (mucin 5B, oligomeric mucus/gel-forming)
- CCND1 (cyclin D1)
- KRAS (KRas proto-oncogene, GTPase)
- MAPK8 (mitogen-activated protein kinase 8)
- KRT20 (keratin 20)
- BCL2 (BCL2 apoptosis regulator)
- SMUG1 (single-strand-selective monofunctional uracil-DNA glycosylase 1)
- JUN (Jun proto-oncogene, AP-1 transcription factor subunit)
- GFAP (glial fibrillary acidic protein)
- MUC1 (mucin 1, cell surface associated)
- KRT7 (keratin 7)
- MLH1 (mutL homolog 1)
- NCAM1 (neural cell adhesion molecule 1)
- PTEN (phosphatase and tensin homolog)
- NRAS (NRAS proto-oncogene, GTPase)
